# one-carbon metabolic process

Organism: Dictyostelium discoideum
Source: Gene Ontology annotations
Aspect: biological process
Evidence codes: ISS sequence or structural similarity

The chemical reactions and pathways involving the transfer of one-carbon units in various oxidation states.

Genes annotated directly (3):
- shmt1 (serine hydroxymethyltransferase): acts upstream of or within, ISS
- thfA (methylenetetrahydrofolate dehydrogenase (NAD+)): acts upstream of or within, ISS
- shmt2 (serine hydroxymethyltransferase): acts upstream of or within, ISS

Further genes annotated to more specific terms (4):
DDB_G0279137, DDB_G0280291, DDB_G0283121, fthS

Identifier: GO:0006730
Synonyms: one carbon metabolic process; one carbon metabolism; one-carbon metabolism; one-carbon transfer metabolic process; one-carbon transfer metabolism
Parent terms: is a small molecule metabolic process
Child terms with annotated genes: tetrahydrofolate interconversion (7)
